Organism: Mus musculus
Source: Alliance of Genome Resources disease annotations
Evidence codes: IEA electronic annotation; TAS traceable author statement

Associated genes (16):
- Ephx2 (epoxide hydrolase 2, cytoplasmic): implicated via orthology, IEA based on EPHX2 (Hsa)
- Pon2 (paraoxonase 2): implicated via orthology, IEA based on PON2 (Hsa)
- Apoe (apolipoprotein E): implicated via orthology, IEA based on Apoe (Rno)
- Ldlr (low density lipoprotein receptor): implicated, TAS (Ldlr<tm1Her>) PMID:15472122; TAS (Ldlr<Hlb301>); TAS (Ldlr<tm1Her>) PMID:12746448 | implicated via orthology, IEA based on LDLR (Hsa)
- Mmp9 (matrix metallopeptidase 9): marker via orthology, IEA based on MMP9 (Hsa)
- Apob (apolipoprotein B): implicated via orthology, IEA based on APOB (Hsa)
- Serpine1 (serine (or cysteine) peptidase inhibitor, clade E, member 1): marker via orthology, IEA based on SERPINE1 (Hsa)
- Adrb2 (adrenergic receptor, beta 2): implicated via orthology, IEA based on ADRB2 (Hsa)
- Gk (glycerol kinase): implicated via orthology, IEA based on Gk (Rno)
- Ghr (growth hormone receptor): implicated via orthology, IEA based on GHR (Hsa)
- Apoa2 (apolipoprotein A-II): implicated via orthology, IEA based on APOA2 (Hsa)
- Pcsk9 (proprotein convertase subtilisin/kexin type 9): implicated via orthology, IEA based on PCSK9 (Hsa)
- Rbp4 (retinol binding protein 4, plasma): marker via orthology, IEA based on RBP4 (Hsa)
- Apoa1 (apolipoprotein A-I): implicated via orthology, IEA based on APOA1 (Hsa)
- Mttp (microsomal triglyceride transfer protein): implicated via orthology, IEA based on MTTP (Hsa)
- Ppp1r17 (protein phosphatase 1, regulatory subunit 17): implicated via orthology, IEA based on PPP1R17 (Hsa)

Further genes annotated to more specific terms (1):
Ldlrap1

Disease: familial hypercholesterolemia
A familial hyperlipidemia characterized by very high levels of low-density lipoprotein (LDL) and early cardiovascular disease.
Identifier: DOID:13810
Synonyms: APOA2-RELATED CONDITION; familial hyperbetalipoproteinaemia; familial hypercholesteremia; familial hypercholesterolemias; FH; FHC
Parent terms: is a Hypercholesterolemia; is a Hyperlipoproteinemia Type II
Child terms with annotated genes: autosomal recessive hypercholesterolemia (1)
